Organism: Homo sapiens
Source: miEAA, miRTarBase mature

microRNAs (15):
hsa-let-7a-3p, hsa-let-7b-3p, hsa-let-7f-1-3p, hsa-miR-192-5p, hsa-miR-215-5p, hsa-miR-300, hsa-miR-340-5p, hsa-miR-381-3p, hsa-miR-4422, hsa-miR-4666a-3p, hsa-miR-548ad-3p, hsa-miR-5589-3p, hsa-miR-6835-3p, hsa-miR-7849-3p, hsa-miR-98-3p

microRNA set: SLC16A14
